Organism: Homo sapiens
Source: Enrichr library Rare Diseases AutoRIF ARCHS4 Predictions
Set type: genes associated with a disease
Resource: https://amp.pharm.mssm.edu/geneshot/

Genes (200):
A2M ABAT ABCC2 ACAA2 ACACB ACAT2 ACO1 ACOX1 ACOX2 ACSL3 ACSS2 ACSS3 ADCYAP1R1 ADH5 ADIPOQ AGT AHSG AIF1L AK4 ALB ALDH1L1 ALDH2 ALDH4A1 AMBP ANOS1
AOC3 APLNR APOA2 APOB APOC1 APOC4-APOC2 APOE APOH APOM AQP4 AQP7 ASGR1 ASGR2 ASPM ATP1A2 ATP1B2 BCAN BPIFB2 C1orf115 C1QL1 C2orf72 C3 C4A C4B C5
CAPN5 CBX5 CDC42EP4 CERS1 CFI CHD7 CIDEC CKAP5 CKB CNN3 COLGALT2 CSE1L CSPG5 CYP4F12 CYP51A1 DBI DLL3 DTNA ELOVL2 ETV1 F11 F2 F5 FABP1 FADS1
FADS2 FAM181B FGA FGF1 FGFR4 FGG FGL1 FMNL2 FMO5 G6PC1 GJB1 GLDC GLUD1 GPAM GPC3 GPD1 GPM6B GPRC5B GPT2 GYG2 HACD3 HES6 HMGCS1 HNF4A HNMT
HNRNPA2B1 HSD17B4 HSDL2 HSPD1 IGDCC4 IGFBP1 ITIH2 ITIH3 ITM2C KCNJ10 KHK KIF15 LARP4 LDHB LIPE LPL LRIG1 LRP4 MAOA MAOB MGST1 MLC1 MLXIPL MOGAT2 MST1
MST1P2 MTARC2 MTTP NCAN NCAPG NR1H4 NR1I2 NRCAM NUSAP1 OLIG1 OLIG2 PAH PAICS PC PCDHGC3 PCK1 PCK2 PHYHIPL PIPOX PMP2 PON2 PROC PRXL2A PSAT1 PTPRH
PTPRZ1 QKI RAB17 RELN RETSAT ROBO1 RTKN S100B SALL1 SALL3 SCD SCD5 SELENOP SEMA4G SEPTIN2 SERPINA1 SERPINA11 SERPINA7 SERPIND1 SERPINF1 SERPINF2 SLC1A3 SLC25A13 SLC25A18 SLC38A3
SLC39A14 SLC39A5 SLC5A9 SMLR1 SNX5 SOX8 SYT11 TF TIMP4 TMEM132E TMEM37 TMEM97 TMT1A TOP2A TRIM15 TRIM9 TSPAN3 TUBA1B UGP2 UGT2A3 UGT2B10 VIL1 XKR7 XRCC5 YWHAE

Gene set: Cerebellar liponeurocytoma
